Mosaic variegated aneuploidy syndrome 1
Homo sapiens, DisGeNET, all sources

UMLS: C1850343
Class: Disease or Syndrome

Score 0.3 or more (5):
BUB1B, CEP57, TRIP13, BUB1, BUB3

Score 0.1 to 0.3 (2):
- PAK6 (p21 (RAC1) activated kinase 6)
- BUB1B-PAK6 (BUB1B-PAK6 readthrough)

Score below 0.1, mostly text-mined (3):
- CNTN3 (contactin 3)
- APC (APC regulator of Wnt signaling pathway)
- CD19 (CD19 molecule)
